# ligand-gated monoatomic ion channel activity

Organism: Xenopus laevis
Source: Gene Ontology annotations
Aspect: molecular function
Evidence codes: IEA electronic annotation

Enables the transmembrane transfer of an ion by a channel that opens when a specific ligand has been bound by the channel complex or one of its constituent parts.

Genes annotated directly: enables, IEA (26):
- gria2.L (glutamate receptor, ionotropic, AMPA 2 L homeolog)
- gria3.L (glutamate receptor, ionotropic, AMPA 3 L homeolog)
- p2rx5.S (purinergic receptor P2X, ligand gated ion channel, 5 S homeolog)
- grik5l.S (glutamate ionotropic receptor kainate type subunit 5 like S homeolog)
- grin2c.L (glutamate receptor, ionotropic, N-methyl D-aspartate 2C L homeolog)
- grin2b.L (glutamate receptor, ionotropic, N-methyl D-aspartate 2B L homeolog)
- grin2b.S
- gabrb2.L (gamma-aminobutyric acid type A receptor beta2 subunit L homeolog)
- htr3b.L (5-hydroxytryptamine (serotonin) receptor 3B, ionotropic L homeolog)
- gria1.S (glutamate receptor, ionotropic, AMPA 1 S homeolog)
- grid2.S (glutamate receptor, ionotropic, delta 2 S homeolog)
- grik2.L (glutamate receptor, ionotropic, kainate 2 L homeolog)
- gabrb3.S (gamma-aminobutyric acid (GABA) A receptor, beta 3 S homeolog)
- grik5.S (glutamate receptor, ionotropic, kainate 5 S homeolog)
- gabrb1.L (gamma-aminobutyric acid (GABA) A receptor, beta 1 L homeolog)
- grin2a.L (glutamate receptor, ionotropic, N-methyl D-aspartate 2A L homeolog)
- grin1.L (glutamate ionotropic receptor NMDA type subunit 1 L homeolog)
- grik2.S (glutamate receptor, ionotropic, kainate 2 S homeolog)
- grin2a.S (glutamate receptor, ionotropic, N-methyl D-aspartate 2A S homeolog)
- grik5l.L (glutamate ionotropic receptor kainate type subunit 5 like L homeolog)
- grin1.S (glutamate ionotropic receptor NMDA type subunit 1 S homeolog)
- gria4.L (glutamate receptor, ionotropic, AMPA 4 L homeolog)
- gria1.L (glutamate receptor, ionotropic, AMPA 1 L homeolog)
- grik4.S (glutamate receptor, ionotropic, kainate 4 S homeolog)
- p2rx5.L (purinergic receptor P2X, ligand gated ion channel, 5 L homeolog)
- p2rx4.L (purinergic receptor P2X, ligand gated ion channel, 4 L homeolog)

Further genes annotated to more specific terms (109):
- abcc4.L (ATP binding cassette subfamily C member 4 L homeolog)
- asic1.L (acid sensing ion channel subunit 1 L homeolog)
- asic1.S (acid sensing ion channel subunit 1 S homeolog)
- asic2.L (acid sensing ion channel subunit 2 L homeolog)
- asic2.S (acid sensing ion channel subunit 2 S homeolog)
- cftr.L (cystic fibrosis transmembrane conductance regulator L homeolog)
- cftr.S (cystic fibrosis transmembrane conductance regulator S homeolog)
- chrna1.2.L (cholinergic receptor, nicotinic, alpha 1 (muscle), gene 2 L homeolog)
- chrna1.L (cholinergic receptor, nicotinic alpha 1 L homeolog)
- chrna1.S (cholinergic receptor, nicotinic alpha 1 S homeolog)
- chrna2.L (cholinergic receptor, nicotinic alpha 2 L homeolog)
- chrna2.S (cholinergic receptor, nicotinic alpha 2 S homeolog)
- chrna4.L (cholinergic receptor, nicotinic alpha 4 L homeolog)
- chrna4.S (cholinergic receptor, nicotinic alpha 4 S homeolog)
- chrna7.L (cholinergic receptor, nicotinic alpha 7 L homeolog)
- chrna7.S (cholinergic receptor, nicotinic alpha 7 S homeolog)
- chrnb1.L (cholinergic receptor, nicotinic beta 1 L homeolog)
- chrnb2.S (cholinergic receptor nicotinic beta 2 subunit S homeolog)
- chrnb3.L (cholinergic receptor, nicotinic beta 3 L homeolog)
- chrnb3.S (cholinergic receptor, nicotinic beta 3 S homeolog)
- chrnd.L (cholinergic receptor, nicotinic delta L homeolog)
- chrne.L (cholinergic receptor, nicotinic epsilon L homeolog)
- chrng.L (cholinergic receptor, nicotinic gamma L homeolog)
- clca1.2.L (chloride channel accessory 1 gene 2 L homeolog)
- clca1.3.L (chloride channel accessory 1 gene 3 L homeolog)
- clca1.L (chloride channel accessory 1 gene 1 L homeolog)
- clca3p.L (chloride channel accessory 3, pseudogene L homeolog)
- clca3p.S (chloride channel accessory 3, pseudogene S homeolog)
- clca4.L (chloride channel accessory 4 gene 1 L homeolog)
- cnga1.L (cyclic nucleotide gated channel alpha 1 L homeolog)
- cnga2.L (cyclic nucleotide gated channel alpha 2 L homeolog)
- cnga3.L (cyclic nucleotide gated channel alpha 3 L homeolog)
- gabra2.L (gamma-aminobutyric acid (GABA) A receptor, apha 2 L homeolog)
- gabra2.S (gamma-aminobutyric acid (GABA) A receptor, apha 2 S homeolog)
- gabra5.L (gamma-aminobutyric acid (GABA) A receptor, alpha 5 L homeolog)
- gabra5.S (gamma-aminobutyric acid (GABA) A receptor, alpha 5 S homeolog)
- gabra6.S (gamma-aminobutyric acid (GABA) A receptor, alpha 6 S homeolog)
- gabrb3.L (gamma-aminobutyric acid (GABA) A receptor, beta 3 L homeolog)
- gabrg2.L (gamma-aminobutyric acid (GABA) A receptor, gamma 2 L homeolog)
- gabrr2.L (gamma-aminobutyric acid (GABA) A receptor, rho 2 L homeolog)
- gabrr2.S (gamma-aminobutyric acid (GABA) A receptor, rho 2 S homeolog)
- glra2.L (glycine receptor alpha 2 L homeolog)
- glra2.S (glycine receptor alpha 2 S homeolog)
- glra3.L (glycine receptor alpha 3 L homeolog)
- glra3.S (glycine receptor alpha 3 S homeolog)
- glrb.L (glycine receptor beta L homeolog)
- glrb.S (glycine receptor beta S homeolog)
- htr3a.L (5-hydroxytryptamine (serotonin) receptor 3A, ionotropic L homeolog)
- itpr1.L (inositol 1,4,5-trisphosphate receptor type 1 L homeolog)
- itpr1.S (inositol 1,4,5-trisphosphate receptor type 1 S homeolog)
- kcnh3.L (potassium channel, voltage gated eag related subfamily H, member 3 L homeolog)
- kcnj1.L (potassium inwardly rectifying channel subfamily J member 1 L homeolog)
- kcnj1.S (potassium inwardly rectifying channel subfamily J member 1 S homeolog)
- kcnj10.L (potassium inwardly rectifying channel subfamily J member 10 L homeolog)
- kcnj10.S (potassium inwardly rectifying channel subfamily J member 10 S homeolog)
- kcnj11.L (potassium inwardly rectifying channel subfamily J member 11 L homeolog)
- kcnj11.S (potassium inwardly rectifying channel subfamily J member 11 S homeolog)
- kcnj12.L (potassium inwardly rectifying channel subfamily J member 12 L homeolog)
- kcnj12.S (potassium inwardly rectifying channel subfamily J member 12 S homeolog)
- kcnj13.S (potassium inwardly rectifying channel subfamily J member 13 S homeolog)
- kcnj14.L (potassium inwardly rectifying channel subfamily J member 14 L homeolog)
- kcnj14.S (potassium inwardly rectifying channel subfamily J member 14 S homeolog)
- kcnj15.L (potassium inwardly rectifying channel subfamily J member 15 L homeolog)
- kcnj15.S (potassium inwardly rectifying channel subfamily J member 15 S homeolog)
- kcnj16.L (potassium inwardly rectifying channel subfamily J member 16 L homeolog)
- kcnj16.S (potassium inwardly rectifying channel subfamily J member 16 S homeolog)
- kcnj2.L (potassium inwardly rectifying channel subfamily J member 2 L homeolog)
- kcnj2.S (potassium inwardly rectifying channel subfamily J member 2 S homeolog)
- kcnj21.L (potassium inwardly rectifying channel subfamily J member 21 L homeolog)
- kcnj21.S (potassium inwardly rectifying channel subfamily J member 21 S homeolog)
- kcnj22.L (potassium inwardly rectifying channel subfamily J member 22 L homeolog)
- kcnj3.S (potassium inwardly rectifying channel subfamily J member 3 S homeolog)
- kcnj5.L (potassium inwardly rectifying channel subfamily J member 5 L homeolog)
- kcnj5.S (potassium inwardly rectifying channel subfamily J member 5 S homeolog)
- kcnj8.L (potassium inwardly rectifying channel subfamily J member 8 L homeolog)
- kcnj8.S (potassium inwardly rectifying channel subfamily J member 8 S homeolog)
- kcnj9.L (potassium inwardly rectifying channel subfamily J member 9 L homeolog)
- kcnmb1.L (potassium channel subfamily M regulatory beta subunit 1 L homeolog)
- kcnmb1.S (potassium channel subfamily M regulatory beta subunit 1 S homeolog)
- kcnmb3.L (potassium channel subfamily M regulatory beta subunit 3 L homeolog)
- kcnmb3.S (potassium channel subfamily M regulatory beta subunit 3 S homeolog)
- kcnmb4.L (potassium channel subfamily M regulatory beta subunit 4 L homeolog)
- kcnmb4.S (potassium channel subfamily M regulatory beta subunit 4 S homeolog)
- kcnn1.S (potassium channel, calcium activated intermediate/small conductance subfamily N alpha, member 1 S homeolog)
- kcnn2.L (potassium channel, calcium activated intermediate/small conductance subfamily N alpha, member 2 L homeolog)
- kcnn2.S (potassium channel, calcium activated intermediate/small conductance subfamily N alpha, member 2 S homeolog)
- kcnn3.L (potassium calcium-activated channel subfamily N member 3 L homeolog)
- kcnn3.S (potassium calcium-activated channel subfamily N member 3 S homeolog)
- kcnn4.L (potassium channel, calcium activated intermediate/small conductance subfamily N alpha, member 4 L homeolog)
- p2rx1.L (purinergic receptor P2X, ligand gated ion channel, 1 L homeolog)
- p2rx2.L (purinergic receptor P2X, ligand gated ion channel, 2 L homeolog)
- p2rx7.L (purinergic receptor P2X, ligand gated ion channel, 7 L homeolog)
- pacc1.L (proton activated chloride channel 1 L homeolog)
- ryr1.L (ryanodine receptor 1 (skeletal) L homeolog)
- ryr3.L (ryanodine receptor 3 L homeolog)
- scnn1a.L (sodium channel, non voltage gated 1 alpha subunit L homeolog)
- scnn1a.S (sodium channel, non voltage gated 1 alpha subunit S homeolog)
- scnn1b.L (sodium channel, non voltage gated 1 beta subunit L homeolog)
- scnn1b.S (sodium channel, non voltage gated 1 beta subunit S homeolog)
- scnn1d.L (sodium channel, non voltage gated 1 delta subunit L homeolog)
- scnn1g.L (sodium channel, non voltage gated 1 gamma subunit L homeolog)
- scnn1g.S (sodium channel, non voltage gated 1 gamma subunit S homeolog)
- tmem63a.L (transmembrane protein 63A L homeolog)
- tmem63a.S (transmembrane protein 63A S homeolog)
- tmem63b.L (transmembrane protein 63B L homeolog)
- tmem63b.S (transmembrane protein 63B S homeolog)
- tmem63c.L (transmembrane protein 63C L homeolog)
- tpcn1.L (two pore segment channel 1 L homeolog)
- XB5799637.L (provisional ortholog of gamma-aminobutyric acid type A receptor subunit pi L homeolog)

Identifier: GO:0015276
Parent terms: is a monoatomic ion channel activity; is a ligand-gated channel activity
Child terms with annotated genes: intracellularly ligand-gated monoatomic ion channel activity (11); extracellular ligand-gated monoatomic ion channel activity (56); cyclic nucleotide-activated monoatomic ion channel activity (3); ligand-gated monoatomic cation channel activity (88); ligand-gated monoatomic anion channel activity (17); pH-gated monoatomic ion channel activity (3)
